Phenotype: Dysplastic iliac wing
Species: Homo sapiens
Database: Human Phenotype Ontology gene annotations
Description: A general term that describes a congenital defect in the iliac wing resulting from abnormal development.
Identifier: HP:0008794
Synonyms: Dysplastic iliac wings
Parent terms: is a Abnormal iliac wing morphology

Genes with this phenotype in their diseases (1):
- MATN3 (matrilin 3): spondyloepimetaphyseal dysplasia, matrilin-3 type (OMIM:608728)
